hereditary spastic paraplegia 15
Mus musculus, Alliance of Genome Resources disease annotations

A hereditary spastic paraplegia that has material basis in mutation in the ZFYVE26 gene on chromosome 14q24.1.

Identifier: DOID:0110768
Synonyms: autosomal recessive spastic paraplegia 15; autosomal recessive spastic paraplegia type 15; hereditary spastic paraparesis type 15; Kjellin syndrome; recessive spastic paraplegia with retinal degeneration; spastic paraplegia 15
Parent terms: is a autosomal recessive disease; is a hereditary spastic paraplegia; is a retinal degeneration
Evidence codes: IEA electronic annotation; TAS traceable author statement

Associated genes (1):
- Zfyve26 (zinc finger, FYVE domain containing 26): implicated, TAS (Zfyve26<tm1.1Cahb>) PMID:24367272 | implicated via orthology, IEA based on Sptz (Dme), ZFYVE26 (Hsa), zfyve26 (Dre)
